# antifungal humoral response

Organism: Sus scrofa
Source: Gene Ontology annotations
Aspect: biological process
Evidence codes: IEA electronic annotation; ISS sequence or structural similarity

An immune response against a fungus mediated through a body fluid. An example of this process is the antifungal humoral response in Drosophila melanogaster.

Genes annotated directly (3):
- FAM3A (FAM3 metabolism regulating signaling molecule A): involved in, IEA
- LTF (lactotransferrin): involved in, IEA; ISS in interaction with taxon 5476
- RARRES2 (retinoic acid receptor responder 2): involved in, IEA

Identifier: GO:0019732
Parent terms: is a antimicrobial humoral response; is a defense response to fungus
